Disease: Urothelial Carcinoma
Species: Homo sapiens
Database: DisGeNET, all sources
UMLS: C2145472
Class: Neoplastic Process

Score 0.3 or more (1):
HRAS

Score 0.1 to 0.3 (7):
ERBB2, FGFR3, GATA3, TP53, CD274, UCA1, LOC110806263

Score below 0.1, mostly text-mined (441):
AR CDKN2A EGFR PIK3CA TERT KRT20 MTOR MLH1 PDCD1 LIAT1 CD44 PIK3CB PIK3CD PIK3CG H3P10 AKT1 ALB EZH2 CXCL8 MKI67 MSH2 STAT3 VEGFA EIF5A2 MIR21
CCND1 BCL2 BSG CTNNB1 EIF4E ERCC2 FGFR1 HMGB1 IL6 MYC TGFBI TNF TP63 GSTO1 SMUG1 MIB1 DAB2IP BRCA2 CCNE1 CEBPD CREBBP CTLA4 DAB2 DAPK1 DHCR24
DNMT1 EIF4EBP1 ERBB3 FGFR2 GPX2 GSTP1 GSTT1 HDAC1 HDAC2 HLA-DMA FOXA1 IFI27 IGF1 KDR KRAS L1CAM STMN1 LGALS4 MMP9 MT-CO2 NDN NUMA1 OGG1 MAP2K7 PSMD9
RPE65 SULT1A1 UPK2 UPK3A UVRAG WNT5A XRCC1 NCOA3 ARID1A RECK DOC2A HDAC9 ZNRD2 DCTN6 STAG2 CKAP4 RASSF1 NID2 PRAME HPGDS TMED7 TUG1 MCM10 PDCD1LG2 SLITRK6
ANIB1 GSTO2 TICAM2 MALAT1 TMED7-TICAM2 H3P23 AHR ALK APEX1 AQP3 ATM ATP7A ATR BAX BCHE BGN BOK BST2 BUB1B CA2 CAD CASP3 CASP4 CD40 CD74
CDC20 CDKN1A CDX2 CEACAM5 CEBPA CEACAM3 CEACAM7 CHEK1 CHI3L1 CISH CKS1B CNR1 CRYZ CST3 CSTF2 CTAG1B CCN2 CYBB CYP1B1 CYP2A13 CYP2E1 BRINP1 DCN DDIT3 DECR1
TIMM8A DNMT3A DNMT3B DPP4 DUSP1 EFNA1 EGF EPHA2 ELAVL2 ELAVL3 ELK1 EMP2 EMP3 ENG EPHA3 EPHB2 ERCC1 ESR1 ESR2 FABP2 FASN FGF7 FHIT FOXM1 FN1
FOLH1 GAB1 GABPA KAT2A GEM GFRA3 GPT GRIK2 NR3C1 GSN GSTM1 GSTM2 GZMB HAS3 HIF1A HLA-A HMOX1 FOXA2 HSPA1A HSPA1B HSPA2 HSPA5 HTC2 TNC IDH2
IFN1@ IFNA1 IFNA2 IFNA13 IFNA17 IGF1R IGFBP5 INHBA IRF3 JAK1 KCNN3 KISS1 KPNA2 KRT5 KRT14 KRT17 KRT18 KRT19 LGALS9 LMNA BCAM LUM MAD2L1 SMAD3 MET
MME MMP2 MPO MSMB MST1 MTHFR MTR MUC1 MMUT MXI1 MYB MYOG NAIP NCAM1 NFATC1 NFE2L2 NFKB1 NOS2 NOS3 NOTCH1 NOTCH3 ROR2 DDR2 PDGFRB PECAM1
PHB1 PIK3R1 PKM PLA2G4A PLEK PLK1 PMS2 POU5F1 PPL MAPK1 PSG2 PTEN PTGS2 PVT1 RAF1 OPN1LW REN RING1 RNF2 RNY4 RORA RPS6KB1 RRM2 S100A1 S100A4
S100B SAI1 CCL18 SDC1 SH3GL2 SKP2 SOX2 SOX4 AURKA SYP TARBP2 HNF1B TFPI TGFB1 TGFB2 THBD THBS1 NKX2-1 TLR2 TMSB4X CLDN5 TNFAIP2 TNFAIP6 TP53BP1 TSC2
TWIST1 UGT2B7 KDM6A VIM PAX8 FGF23 MLRL AXIN2 BAP1 NME5 SPARCL1 CUL1 PIAS1 ADAM9 CCN4 HDAC3 KAT2B ARHGEF7 MBD2 SOCS3 SLC16A4 SLC16A3 DEDD CD163 GDF15
APOBEC3B KIF20B HDAC4 FGF19 HDAC6 HDAC5 TLR6 DLC1 PRMT5 HOXB13 ATG7 CDC42EP3 TOMM34 PTP4A3 ANXA10 CHEK2 SULF1 SATB2 CBX7 MMD ARIH1 FGF21 GLS2 SGSM3 DLL1
CTNNA3 UBQLN2 RRM2B ASCC1 ANGPTL4 TLR7 TNFRSF12A TRPV2 MAGEC2 ISYNA1 SIRT6 GDE1 WWOX RSF1 PTOV1 GPR87 PINX1 IMP3 ZNF654 DEPDC1 PAG1 HDAC8 CMAS PCBP4 CBX8
XPO5 USP28 ANKRD36B CCAR2 HAMP TRPM8 ZNF671 TMX1 NECTIN4 TLR10 SH3BGRL3 TMPRSS13 KISS1R LMLN KCNK17 TMEM67 DNER SFXN1 NACC1 CTHRC1 DACH2 LARGE2 ALKBH2 SLCO6A1 CKS1BP7
NLRP4 GPBAR1 HEPACAM ALKBH3 CTAG1A IFNL2 NEAT1 HNF1A-AS1 NLRP9 GSTK1 CSAG3 MIR100 MIR10A MIR129-2 MIR145 MIR191 MIR19B1 MIR205 MIR210 MIR27B MIR301A MIR30A MIR30C1 MIR30C2 MIR133B
MIR331 DUXAP9 MIR495 POU5F1P3 POU5F1P4 MIR582 MIR663A HOTAIR CD24 TRAP HOTTIP CASC9 CSAG2 MTCO2P12 LOC111365141 H3P40
